Set: Cellular Response to Reactive Oxygen Species (GO:0034614)
Species: Homo sapiens
Database: Enrichr library GO Biological Process 2026
Set type: genes annotated to a Gene Ontology biological process
Resource: http://www.geneontology.org/

Genes (71):
- FABP1 (fatty acid binding protein 1)
- AQP1 (aquaporin 1 (Colton blood group))
- TET1 (tet methylcytosine dioxygenase 1)
- PEX10 (peroxisomal biogenesis factor 10)
- ABL1 (ABL proto-oncogene 1, non-receptor tyrosine kinase)
- HDAC6 (histone deacetylase 6)
- SIRT1 (sirtuin 1)
- LRRK2 (leucine rich repeat kinase 2)
- SRC (SRC proto-oncogene, non-receptor tyrosine kinase)
- PEX12 (peroxisomal biogenesis factor 12)
- FER (FER tyrosine kinase)
- SIRPA (signal regulatory protein alpha)
- OGG1 (8-oxoguanine DNA glycosylase)
- PEX2 (peroxisomal biogenesis factor 2)
- PJVK (pejvakin)
- IL6 (interleukin 6)
- PEX14 (peroxisomal biogenesis factor 14)
- CRYGD (crystallin gamma D)
- MAPK9 (mitogen-activated protein kinase 9)
- NET1 (neuroepithelial cell transforming 1)
- OSER1 (oxidative stress responsive serine rich 1)
- ANKZF1 (ankyrin repeat and zinc finger peptidyl tRNA hydrolase 1)
- PEX5 (peroxisomal biogenesis factor 5)
- PPEF2 (protein phosphatase with EF-hand domain 2)
- FXN (frataxin)
- PEX13 (peroxisomal biogenesis factor 13)
- TPM1 (tropomyosin 1)
- MMP3 (matrix metallopeptidase 3)
- PRDX3 (peroxiredoxin 3)
- PARK7 (Parkinsonism associated deglycase)
- RPS3 (ribosomal protein S3)
- RHOB (ras homolog family member B)
- SLC8A1 (solute carrier family 8 member A1)
- SETX (senataxin)
- PDK2 (pyruvate dehydrogenase kinase 2)
- MT3 (metallothionein 3)
- PXN (paxillin)
- PKD2 (polycystin 2, transient receptor potential cation channel)
- PDGFRA (platelet derived growth factor receptor alpha)
- EDN1 (endothelin 1)
- TRPM2 (transient receptor potential cation channel subfamily M member 2)
- ROMO1 (reactive oxygen species modulator 1)
- PLEKHA1 (pleckstrin homology domain containing A1)
- ERCC6L2 (ERCC excision repair 6 like 2)
- TRPA1 (transient receptor potential cation channel subfamily A member 1)
- MAPK13 (mitogen-activated protein kinase 13)
- MAPT (microtubule associated protein tau)
- MAPK7 (mitogen-activated protein kinase 7)
- UCP1 (uncoupling protein 1)
- CAMKK2 (calcium/calmodulin dependent protein kinase kinase 2)
- AMBP (alpha-1-microglobulin/bikunin precursor)
- RIPK1 (receptor interacting serine/threonine kinase 1)
- GPR37 (G protein-coupled receptor 37)
- PRKCD (protein kinase C delta)
- ATM (ATM serine/threonine kinase)
- RELA (RELA proto-oncogene, NF-kB subunit)
- MAP3K5 (mitogen-activated protein kinase kinase kinase 5)
- AGAP3 (ArfGAP with GTPase domain, ankyrin repeat and PH domain 3)
- GPR37L1 (G protein-coupled receptor 37 like 1)
- PPIF (peptidylprolyl isomerase F)
- ZNF580 (zinc finger protein 580)
- FYN (FYN proto-oncogene, Src family tyrosine kinase)
- TNFAIP3 (TNF alpha induced protein 3)
- PRDX5 (peroxiredoxin 5)
- MAPK8 (mitogen-activated protein kinase 8)
- NFE2L2 (NFE2 like bZIP transcription factor 2)
- RIPK3 (receptor interacting serine/threonine kinase 3)
- PTPRK (protein tyrosine phosphatase receptor type K)
- ECT2 (epithelial cell transforming 2)
- CYP1B1 (cytochrome P450 family 1 subfamily B member 1)
- FOS (Fos proto-oncogene, AP-1 transcription factor subunit)
